# apcs

Organism: Homo sapiens
Source: Harmonizome dataset GeneRIF Biological Term Annotations
Set type: biological term
Association: gene-biological term associations from literature-supported statements describing functions of genes
Measurement: association by literature curation

amyloid P component, serum. The protein encoded by this gene is a glycoprotein, belonging to the pentraxin family of proteins, which has a characteristic pentameric organization. These family members have considerable sequence homology which is thought to be the result of gene duplication. The binding of the encoded protein to proteins in the pathological amyloid cross-beta fold suggests its possible role as a chaperone. This protein is also thought to control the degradation of chromatin. It has been demonstrated that this protein binds to apoptotic cells at an early stage, which raises the possibility that it is involved in dealing with apoptotic cells in vivo. [provided by RefSeq, Sep 2008] (NCBI Entrez Gene Database, 325)

Genes (29):
- APCS (amyloid P component, serum)
- DAB1 (DAB adaptor protein 1)
- F5 (coagulation factor V)
- FOXO1 (forkhead box O1)
- GSK3B (glycogen synthase kinase 3 beta)
- CD40LG (CD40 ligand)
- AFP (alpha fetoprotein)
- IL10 (interleukin 10)
- FCGR1A (Fc gamma receptor Ia)
- CD40 (CD40 molecule)
- LRP8 (LDL receptor related protein 8)
- ICAM1 (intercellular adhesion molecule 1)
- AKT1 (AKT serine/threonine kinase 1)
- WARS1 (tryptophanyl-tRNA synthetase 1)
- APOB (apolipoprotein B)
- ITGB3 (integrin subunit beta 3)
- SGPL1 (sphingosine-1-phosphate lyase 1)
- ITGA2B (integrin subunit alpha 2b)
- CLEC2D (C-type lectin domain family 2 member D)
- IDO1 (indoleamine 2,3-dioxygenase 1)
- CD86 (CD86 molecule)
- FASLG (Fas ligand)
- CXCL12 (C-X-C motif chemokine ligand 12)
- ITGAL (integrin subunit alpha L)
- PROC (protein C, inactivator of coagulation factors Va and VIIIa)
- MUC1 (mucin 1, cell surface associated)
- NINJ1 (ninjurin 1)
- IL27 (interleukin 27)
- TNFSF15 (TNF superfamily member 15)
